Relations of Homo sapiens EEF1DP3 in curated interaction databases, through Pathway Commons

EEF1DP3 interacts with ADRB2 (IntAct) [PMID 32814053]; CASP6 (IntAct) [PMID 32814053]; CHAT (IntAct) [PMID 32814053]; EEF1G (IntAct/BioGRID) [PMID 16189514, 25416956]; FGFR3 (IntAct) [PMID 32814053]; GRIN2C (IntAct) [PMID 32814053]; LAMP2 (IntAct) [PMID 32814053]; RAN (IntAct) [PMID 32814053]; UBQLN1 (IntAct) [PMID 32814053].